protein K11-linked ubiquitination
Macaca mulatta, Gene Ontology annotations

A protein ubiquitination process in which ubiquitin monomers are attached to a protein, and then ubiquitin polymers are formed by linkages between lysine residues at position 11 of the ubiquitin monomers. K11-linked polyubiquitination targets the substrate protein for degradation. The anaphase-promoting complex promotes the degradation of mitotic regulators by assembling K11-linked polyubiquitin chains.

Identifier: GO:0070979
Parent terms: is a protein polyubiquitination
Aspect: biological process
Evidence codes: IBA biological aspect of ancestor; IEA electronic annotation

Genes annotated directly (2):
- ANAPC1 (anaphase promoting complex subunit 1): involved in, IEA; IBA
- UBE2D3 (ubiquitin conjugating enzyme E2 D3): involved in, IEA; IBA

Genes annotated directly: involved in, IBA (4):
A0A1D5QFY2, F6S052, UBE2L3, UBE2L5

Genes annotated directly: involved in, IBA; IEA (7):
ANAPC13, ANAPC2, ANAPC4, ANAPC5, CDC26, UBE2E2, UBE2E3

Genes annotated directly: involved in, IEA (18):
CDC23, PRKN, ANAPC7, UBE2T, UBE2H, CDC16, UBE2A, RNF26, UBE2B, ANAPC10, UBR5, UBE2S, TRIM26, ANAPC16, CDC27, RNF115, UBR4, RNF7
